Set: MP:0010068 decreased red blood cell distribution width
Species: Mus musculus
Database: Enrichr library MGI Mammalian Phenotype 2017
Set type: genes associated with a phenotype

Genes (10):
- Avpi1 (arginine vasopressin-induced 1)
- Cyb561a3 (cytochrome b561 family, member A3)
- Fam53b (family with sequence similarity 53, member B)
- Gatm (glycine amidinotransferase (L-arginine:glycine amidinotransferase))
- Kif3b (kinesin family member 3B)
- Mgat4b (mannoside acetylglucosaminyltransferase 4, isoenzyme B)
- Oplah (5-oxoprolinase (ATP-hydrolysing))
- Slc25a30 (solute carrier family 25, member 30)
- Vps13a (vacuolar protein sorting 13A)
- Wsb2 (WD repeat and SOCS box-containing 2)
